Organism: Homo sapiens
Source: Harmonizome dataset GeneSigDB Published Gene Signatures
Set type: PubMedID
Association: gene-PubMedID associations by PubMedID of publication reporting gene signature
Measurement: association by data aggregation

Genes (80):
ADI1, AFF4, ARL8B, ARPC4, ATAT1, C19orf53, C9orf78, CALU, CCNE2, CDC20, CDC20B, CDK18, CHD2, DAPK3, DCX, DDX43, DDX54, DFFA, DVL2, DYRK2, FAM131C, FAM13B, FHL1, FYTTD1, GPBP1L1,
HOXA1, KCNAB3, LARP1, LCP2, LLPH, LUC7L, MAEL, MAP3K2, MARK4, MEF2D, MIS18BP1, MKNK1, MPP7, NHERF1, NOB1, NOPCHAP1, NUSAP1, OARD1, OGFOD1, PABIR1, PABPC3, PCYOX1L, PDCD4, PLEKHG2, PLEKHO2,
POLR3D, RAPGEF4, RBM22, RBMX, ROBO3, SCEL, SCN5A, SCNM1, SERBP1, SH3RF2, SLC7A6OS, SPATA17, SPG21, SPZ1, SRPK2, SSBP3, TEAD4, TMOD1, TMT1B, TUBB, TWF1, UBE2T, UBXN10, UCHL3, UQCRH,
USE1, WWP2, ZFC3H1, ZFYVE19, ZNF239

Gene list: 20124481-SuppTable1
Study: PMID:20124481
Link: http://genesigdb.org/genesigdb/signaturedetail.jsp?signatureId=20124481-SuppTable1
